# CXorf40B

Organism: Homo sapiens
Source: miEAA, miRTarBase mature

microRNAs (2):
hsa-miR-16-5p, hsa-miR-18a-5p
